inosine transport
Canis lupus familiaris, Gene Ontology annotations

The directed movement of the purine ribonucleoside inosine, also known as hypoxanthine riboside, into, out of or within a cell, or between cells, by means of some agent such as a transporter or pore.

Identifier: GO:0035340
Synonyms: hypoxanthine riboside transport
Parent terms: is a nucleoside transport
Aspect: biological process
Evidence codes: IEA electronic annotation

Genes annotated directly (3):
- SLC29A1 (solute carrier family 29 member 1): involved in, IEA
- SLC29A2 (solute carrier family 29 member 2): involved in, IEA
- SLC29A3 (solute carrier family 29 member 3): involved in, IEA
